Organism: Homo sapiens
Source: Harmonizome dataset DGIdb Drug Targets 2026
Set type: drug
Association: protein-drug associations by data aggregation and curation
Measurement: association by data aggregation

Genes (10):
- GLA (galactosidase alpha)
- GRK4 (G protein-coupled receptor kinase 4)
- ADRB1 (adrenoceptor beta 1)
- ADRB2 (adrenoceptor beta 2)
- GRK5 (G protein-coupled receptor kinase 5)
- ADRB3 (adrenoceptor beta 3)
- HTR2B (5-hydroxytryptamine receptor 2B)
- ADRA2C (adrenoceptor alpha 2C)
- HTR1A (5-hydroxytryptamine receptor 1A)
- HTR2A (5-hydroxytryptamine receptor 2A)

Gene set: PINDOLOL
A member of the class of indols which is the 2-hydroxy-3-(isopropylamino)propyl ether derivative of 1H-indol-4-ol. (Chemical Entities of Biological Interest Ontology, CHEBI_8214)
Link: https://dgidb.org/results?searchType=drug&searchTerms=PINDOLOL
